Organism: Homo sapiens
Source: miEAA, miRPathDB GO Biological process mature

microRNAs (6):
hsa-miR-146a-5p, hsa-miR-199a-5p, hsa-miR-200c-3p, hsa-miR-214-3p, hsa-miR-22-3p, hsa-miR-29b-1-5p

microRNA set: positive regulation of biomineral tissue development
